GeneRIF Biological Term Annotations
Organism: Homo sapiens
Source: Harmonizome
Statements describing functions of genes distilled from biomedical publications

pdis: ERO1A, PDIA2, PRDX4, TMX4
proarrest: IP6K2, TP53
oncomirlike: MIR146A, MIR21
pmnls: CDH5, CTSG, ELANE
apol2: APOL2, BMF, PMAIP1
  apolipoprotein L, 2. This gene is a member of the apolipoprotein L gene family. The encoded protein is found in the cytoplasm, where it may affect the movement of lipids or allow the binding of lipids to organelles. Two transcript variants encoding the same protein have been found for this gene. [provided by RefSeq, Jul 2008] (NCBI Entrez Gene Database, 23780)
lin2: CASK, LIN7A, LIN7C
nr2d: GRIN2A, GRIN3A, NDOR1
iipeptides: HLA-DOA, HLA-DOB
cv1: KIN, PLCB2, RB1
c482t: APOC3, PNPLA3
bursa: BMP2, BMP4, BMP7, CXCL12, IL1B
ael: ABO, APP
observationally: CHRNA3, CRP
huvec12: MAPK14, MIR203A, RELA
hmec1: ANXA2, HSP90B1, MERTK, PPARG, VEGFA
rpcs: CTNNB1, SUFU
crb2: APH1A, CRB1, CRB2, CRB3, PSEN1, TP53BP1
  crumbs family member 2.  (NCBI Entrez Gene Database, 286204)
e23k: ABCC8, KCNJ11, TCF7L2
cezanne1: EGFR, OTUD7B
nrr: ADAM17, NOTCH2, NOTCH3
acrebpgc1alpha: SELENOH, CREB1, PRKACA, PTK2B
eif2a: EIF2A, EIF2AK3, EIF2S1
  eukaryotic translation initiation factor 2A, 65kDa. EIF2A is a 65-kD protein that catalyzes the formation of puromycin-sensitive 80S preinitiation complexes (Zoll et al., 2002 [PubMed 12133843]).[supplied by OMIM, Mar 2008] (NCBI Entrez Gene Database, 83939)
igginduced: C3, C5, DSG3
hmcm6: CDT1, MCM6
nearsignificantly: HLA-C, KIR2DL3
mtdnaencoded: MT-CO2, MT-CO3, MT-ATP6, MT-ATP8, MT-CYB
escrtii: CHMP6, RILP, SNF8, VPS25, VPS36
multimerin: F2, F5, MMRN1
osteophytes: CXCL8, IL6, MMP13, NAMPT, VDR
mir30bc: CASP3, MIR21, MIR30B, MIR30C1, MIR30C2, TP63
